BL4054 (USP33)
Homo sapiens, Harmonizome dataset NURSA Protein Complexes

Set type: protein complex
Association: protein-protein complex associations by identification of protein in complex recovered using IP-MS
Measurement: protein complex by immuno-precipitation followed by mass spectrometry

Genes (83):
- ACTG2 (actin gamma 2, smooth muscle)
- ANKRD26 (ankyrin repeat domain 26)
- ATM (ATM serine/threonine kinase)
- C4B (complement C4B (Chido/Rodgers blood group))
- CALCOCO2 (calcium binding and coiled-coil domain 2)
- CENPE (centromere protein E)
- CEP135 (centrosomal protein 135)
- CRBN (cereblon)
- DCD (dermcidin)
- DCHS2 (dachsous cadherin-related 2)
- DNAH5 (dynein axonemal heavy chain 5)
- DSP (desmoplakin)
- EIF4A2 (eukaryotic translation initiation factor 4A2)
- FLNA (filamin A)
- GALNT18 (polypeptide N-acetylgalactosaminyltransferase 18)
- GCLC (glutamate-cysteine ligase catalytic subunit)
- GTF2I (general transcription factor IIi)
- H2AC7 (H2A clustered histone 7)
- HCFC1 (host cell factor C1)
- HMBOX1 (homeobox containing 1)
- HMCN1 (hemicentin 1)
- HNRNPH1 (heterogeneous nuclear ribonucleoprotein H1)
- HNRNPK (heterogeneous nuclear ribonucleoprotein K)
- HSP90AA1 (heat shock protein 90 alpha family class A member 1)
- HSP90AB1 (heat shock protein 90 alpha family class B member 1)
- HSPA1B (heat shock protein family A (Hsp70) member 1B)
- HSPA2 (heat shock protein family A (Hsp70) member 2)
- HSPA5 (heat shock protein family A (Hsp70) member 5)
- HSPA6 (heat shock protein family A (Hsp70) member 6)
- HSPA8 (heat shock protein family A (Hsp70) member 8)
- HSPB1 (heat shock protein family B (small) member 1)
- HUWE1 (HECT, UBA and WWE domain containing E3 ubiquitin protein ligase 1)
- IGFBP3 (insulin like growth factor binding protein 3)
- KCTD3 (potassium channel tetramerization domain containing 3)
- KIF2A (kinesin family member 2A)
- LMNA (lamin A/C)
- LMNB2 (lamin B2)
- MAD1L1 (mitotic arrest deficient 1 like 1)
- MATR3 (matrin 3)
- MGA (MAX dimerization protein MGA)
- MORC1 (MORC family CW-type zinc finger 1)
- MYH8 (myosin heavy chain 8)
- MYH9 (myosin heavy chain 9)
- MYO15A (myosin XVA)
- NAT10 (N-acetyltransferase 10)
- NDRG1 (N-myc downstream regulated 1)
- NEK9 (NIMA related kinase 9)
- NUCLEOLIN (nucleolin multifunctional protein)
- NUMA1 (nuclear mitotic apparatus protein 1)
- PARP1 (poly(ADP-ribose) polymerase 1)
- PCBP1 (poly(rC) binding protein 1)
- PCBP2 (poly(rC) binding protein 2)
- PCBP3 (poly(rC) binding protein 3)
- PCMT1 (protein-L-isoaspartate (D-aspartate) O-methyltransferase)
- POLR1A (RNA polymerase I subunit A)
- PRKD2 (protein kinase D2)
- RACGAP1 (Rac GTPase activating protein 1)
- RBBP7 (RB binding protein 7, chromatin remodeling factor)
- RIF1 (replication timing regulatory factor 1)
- RUVBL2 (RuvB like AAA ATPase 2)
- SCRIB (scribble planar cell polarity protein)
- SF3B2 (splicing factor 3b subunit 2)
- SHKBP1 (SH3KBP1 binding protein 1)
- SHTN1 (shootin 1)
- SPTAN1 (spectrin alpha, non-erythrocytic 1)
- SPTBN1 (spectrin beta, non-erythrocytic 1)
- TAPBP (TAP binding protein)
- TARDBP (TAR DNA binding protein)
- TCOF1 (treacle ribosome biogenesis factor 1)
- TELO2 (telomere maintenance 2)
- TOP2A (DNA topoisomerase II alpha)
- TOP2B (DNA topoisomerase II beta)
- TP53BP1 (tumor protein p53 binding protein 1)
- TP53I13 (tumor protein p53 inducible protein 13)
- TPR (translocated promoter region, nuclear basket protein)
- TUBA1C (tubulin alpha 1c)
- TUBA3E (tubulin alpha 3e)
- TUBB (tubulin beta class I)
- TUBB2A (tubulin beta 2A class IIa)
- TUBB4B (tubulin beta 4B class IVb)
- TUBB6 (tubulin beta 6 class V)
- U2AF1 (U2 small nuclear RNA auxiliary factor 1)
- UBQLN4 (ubiquilin 4)
